# trypanosomiasis

Organism: Homo sapiens
Source: Rat Genome Database disease ontology annotations
Evidence codes: IEP expression pattern; ISO sequence orthology

A parasitic protozoa infectious disease that involves infection caused by parasitic protozoan of the genus Trypanosoma in animals and humans.

Genes annotated directly (9):
- PRF1 (perforin 1): ISO PMID:19651871
- A2M (alpha-2-macroglobulin): ISO PMID:17722867
- BCHE (butyrylcholinesterase): ISO PMID:20138875
- ADA (adenosine deaminase): ISO PMID:20809996
- CD1D (CD1d molecule): exacerbates, ISO PMID:15731095
- TLR9 (toll like receptor 9): ISO PMID:18565585
- CXCL8 (C-X-C motif chemokine ligand 8): disease progression, IEP PMID:25375156
- HP (haptoglobin): ISO PMID:19567273
- IL4 (interleukin 4): treatment, ISO PMID:24731531

Further genes annotated to more specific terms (22):
CCL5, PRG2, PCNA, IFNG, HCRT, TSLP, IL23A, SOAT1, PIK3CG, CCL2, FOS, HLA-DRB1, IL10, CCL3, NOS2, PMCH, PTGS2, MBL2, VIM, HSPA4, CHRM2, F2

Identifier: DOID:10113
Synonyms: Trypanosomiases
Parent terms: is a parasitic protozoa infectious disease; is a Euglenozoa Infections
Child terms with annotated genes: sleeping sickness (5); Chagas disease (19)
